TG(18:1(11Z)/22:2(13Z,16Z)/22:6(4Z,7Z,10Z,13Z,16Z,19Z))
Homo sapiens, Harmonizome dataset HMDB Metabolites of Enzymes

Link: http://www.hmdb.ca/metabolites/HMDB49511
Set type: metabolite
Association: protein-metabolite associations by manual literature curation
Measurement: association by literature curation

Genes (34):
- APOA1 (apolipoprotein A1)
- APOA4 (apolipoprotein A4)
- APOA5 (apolipoprotein A5)
- APOB (apolipoprotein B)
- APOC3 (apolipoprotein C3)
- APOE (apolipoprotein E)
- CD36 (CD36 molecule (CD36 blood group))
- CEL (carboxyl ester lipase)
- CES1 (carboxylesterase 1)
- CETP (cholesteryl ester transfer protein)
- CPT1A (carnitine palmitoyltransferase 1A)
- CPT1B (carnitine palmitoyltransferase 1B)
- CPT2 (carnitine palmitoyltransferase 2)
- DGAT1 (diacylglycerol O-acyltransferase 1)
- DGAT2 (diacylglycerol O-acyltransferase 2)
- LIPA (lipase A, lysosomal acid type)
- LIPC (lipase C, hepatic type)
- LIPE (lipase E, hormone sensitive type)
- LIPF (lipase F, gastric type)
- LIPG (lipase G, endothelial type)
- LPL (lipoprotein lipase)
- MGLL (monoglyceride lipase)
- MOGAT1 (monoacylglycerol O-acyltransferase 1)
- MOGAT2 (monoacylglycerol O-acyltransferase 2)
- MOGAT3 (monoacylglycerol O-acyltransferase 3)
- MTTP (microsomal triglyceride transfer protein)
- P4HB (prolyl 4-hydroxylase subunit beta)
- PLB1 (phospholipase B1)
- PNLIP (pancreatic lipase)
- PNLIPRP1 (pancreatic lipase related protein 1)
- PNLIPRP2 (pancreatic lipase related protein 2 (gene/pseudogene))
- PNPLA3 (patatin like domain 3, 1-acylglycerol-3-phosphate O-acyltransferase)
- PNPLA4 (patatin like domain 4, phospholipase and triacylglycerol lipase)
- SLC27A1 (solute carrier family 27 member 1)
